Organism: Homo sapiens
Source: Harmonizome dataset CTD Gene-Chemical Interactions
Set type: chemical
Association: gene-chemical associations by manual literature curation
Measurement: association by literature curation

Genes (20):
- ABCB11 (ATP binding cassette subfamily B member 11)
- ABCC1 (ATP binding cassette subfamily C member 1 (ABCC1 blood group))
- CAT (catalase)
- CXCL8 (C-X-C motif chemokine ligand 8)
- CYP1A2 (cytochrome P450 family 1 subfamily A member 2)
- CYP2C19 (cytochrome P450 family 2 subfamily C member 19)
- CYP2C8 (cytochrome P450 family 2 subfamily C member 8)
- CYP2C9 (cytochrome P450 family 2 subfamily C member 9)
- CYP3A4 (cytochrome P450 family 3 subfamily A member 4)
- CYSLTR1 (cysteinyl leukotriene receptor 1)
- CYSLTR2 (cysteinyl leukotriene receptor 2)
- EDN1 (endothelin 1)
- IFNG (interferon gamma)
- IL6 (interleukin 6)
- MPO (myeloperoxidase)
- RNASE3 (ribonuclease A family member 3)
- SLC22A2 (solute carrier family 22 member 2)
- SLC47A1 (solute carrier family 47 member 1)
- SLC47A2 (solute carrier family 47 member 2)
- TNF (tumor necrosis factor)

Set: zafirlukast
A carbamate ester that has formula C31H33N3O6S. (Chemical Entities of Biological Interest Ontology, CHEBI_10100)
Link: http://ctdbase.org/detail.go?type=chem&acc=C062735
